Organism: Caenorhabditis elegans
Source: WormEnrichr library GO Biological Process AutoRIF Predicted zscore
Set type: genes predicted for the term from their co-expression with genes already linked to it

Genes (200):
aap-1, ani-1, apc-1, ari-1.4, aspm-1, athp-1, athp-2, bath-2, bltp-2, bmk-1, brf-1, C08F8.3, C16C8.12, C27F2.7, C28A5.1, C30G12.6, C49F5.6, C50B6.3, C50E3.5, C50F2.2, ccep-97, cdc-25.1, cdc-5L, cdt-2, cep-1,
chk-1, citk-2, cku-70, clk-2, cpb-3, ctf-4, cye-1, cyk-4, D1044.6, daf-18, deps-1, dna-2, dnsn-1, dog-1, dom-3, drsh-1, dsb-2, dscc-1, duo-1, duo-3, ect-2, efl-1, emb-5, eri-1, exo-1,
F26G1.1, F46B6.5, F52C6.2, F52C6.3, F55A11.4, F56D2.2, F57C9.4, fbxa-206, fcd-2, fem-3, gei-6, gld-3, glh-3, glp-1, gon-4, gsox-1, H04D03.2, H31G24.3, hat-1, hcp-1, hcp-2, hcp-4, hcp-6, herd-1, heri-1,
him-1, him-17, hira-1, hpo-40, hrpk-2, hsr-9, htp-3, icp-1, ifet-1, ima-1, ints-2, ints-7, isw-1, K05C4.4, K11H3.4, K12D12.5, klp-19, lex-1, lin-54, lotr-1, M116.5, mbtr-1, mcm-10, mcm-2, mel-28,
memi-1, memi-2, mes-4, met-2, mip-1, mip-2, mre-11, msh-2, msh-5, msh-6, mut-7, nasp-2, nefr-1, nemp-1, nmy-2, nop-1, nos-1, npp-10, npp-14, npp-15, npp-21, npp-3, npp-6, npp-8, ntl-2.2,
orc-1, orc-4, pash-1, pid-5, pig-1, plk-1, pold-1, pole-1, polq-1, pqn-59, puf-8, R06C7.2, R119.1, rad-50, rad-51, rad-54.L, rcor-1, rga-3, rif-1.1, rmh-1, rnp-8, rod-1, rpap-2, rrf-3, rsa-2,
rtel-1, scc-1, scc-3, sep-1, set-24, set-5, sin-3, smc-4, smc-5, smc-6, smgl-2, snpc-1.2, snpc-4, spd-2, spd-5, sumv-1, sun-1, syp-5, T07C4.3, T24D1.2, T26A5.2, tbcd-1, tdpt-1, tim-1, top-2,
ubr-5, ulp-1, ulp-2, unc-59, usp-48, W03C9.2, W06B4.1, wago-1, wdr-5.3, wee-1.3, wrn-1, xnd-1, xpf-1, Y119C1A.1, Y43E12A.3, Y57A10A.1, ythc-2, zen-4, zim-3, ZK809.5, ztf-1, ztf-20, ztf-8, zwl-1, zyg-9

Gene list: meiotic sister chromatid segregation (GO:0045144)
